Organism: Homo sapiens
Source: miEAA, miRTarBase mature

microRNAs (8):
- hsa-miR-124-3p
- hsa-miR-181a-5p
- hsa-miR-183-5p
- hsa-miR-191-5p
- hsa-miR-192-5p
- hsa-miR-215-5p
- hsa-miR-377-3p
- hsa-miR-487a-3p

microRNA set: EGR1
